Regulon: bHLH74 binding targets
Species: Arabidopsis thaliana
Database: Plant Cistrome DAP-seq (O'Malley et al. 2016)
Family: bHLH
GEO sample: GSM1925765
Assay: DAP-seq on native, methylated leaf genomic DNA
Peaks: 214
Target rule: peak summit from 1,000 bp upstream to 200 bp downstream of the gene start

Genes with a peak near their start (114):
AAH, ABI5, AT1G11960, AT1G11970, AT1G12150, AT1G12160, AT1G14010, AT1G14020, AT1G14330, AT1G20870, AT1G20875, AT1G22600, AT1G52325, AT1G52430, AT1G52950, AT1G62420, AT1G65110, AT1G65120, AT1G66553, AT1G73885, AT1G78560, AT1G78990, AT2G01023, AT2G14500, AT2G18340,
AT2G29510, AT2G38905, AT2G41160, AT2G43140, AT2G44920, AT2G45685, AT2G46200, AT2G46535, AT3G05130, AT3G06895, AT3G07250, AT3G10415, AT3G12320, AT3G14330, AT3G14340, AT3G22510, AT3G24929, AT3G26750, AT3G41761, AT3G41979, AT3G45230, AT3G48200, AT3G49796, AT3G53170, AT4G00030,
AT4G02160, AT4G11730, AT4G12432, AT4G14020, AT4G22180, AT4G23432, AT4G24090, AT4G29090, AT4G31070, AT4G31075, AT4G31080, AT4G35850, AT5G02220, AT5G05250, AT5G05965, AT5G07730, AT5G10340, AT5G16210, AT5G61950, AT5G64710, ATECP31, BEH4, BGAL17, BIM2, BTI3,
BTS, BUG22, CKB2, CKX5, DPE1, ECA4, EDA8, EMB1135, EMB1687, FAP1, FBH3, FHL, GLYI8, IAR3, JAZ3, LIP2, MEE4, MGP3, MIR164c, MIR861, MTP11, NF-YA9, NodGS, OEP6, PYL3,
RAD23A, RAD23C, RHM1, RPL23AA, RPT1A, scpl16, SCPL49, SD3, SDN2, SIR, SPD1, STE14A, TOPP7, TPPF
